# interleukin-6-mediated signaling pathway

Organism: Canis lupus familiaris
Source: Gene Ontology annotations
Aspect: biological process
Evidence codes: IBA biological aspect of ancestor; IEA electronic annotation; ISS sequence or structural similarity

The series of molecular signals initiated by interleukin-6 binding to a receptor on the surface of a target cell, and ending with the regulation of a downstream cellular process, e.g. transcription.

Genes annotated directly (2):
- IL6 (interleukin 6): involved in, IBA; IEA; ISS
- IL6R (interleukin 6 receptor): involved in, IBA; IEA

Genes annotated directly: involved in, IEA (9):
CTR9, FER, IL6ST, JAK1, SMAD4, SPI1, ST18, STAT3, YAP1

Identifier: GO:0070102
Synonyms: interleukin-6-mediated signalling pathway
Parent terms: is a cytokine-mediated signaling pathway; part of cellular response to interleukin-6
